Organism: Homo sapiens
Source: Probes & Drugs

Targets (101):
- ABCG2 (ATP binding cassette subfamily G member 2 (JR blood group)): biochemical pActivity 5.6
- ABL1 (ABL proto-oncogene 1, non-receptor tyrosine kinase): inhibitor; biochemical pActivity 7.8; cellular pActivity 7.56; drug target
- ABL2 (ABL proto-oncogene 2, non-receptor tyrosine kinase): biochemical pActivity 7.06
- ADORA3 (adenosine A3 receptor): biochemical pActivity 5.5
- BCR (BCR activator of RhoGEF and GTPase): biochemical pActivity 8.43; cellular pActivity 7.52
- BDKRB1 (bradykinin receptor B1): biochemical pActivity 4.56
- BLK (BLK proto-oncogene, Src family tyrosine kinase): biochemical pActivity 6.3; cellular pActivity 5.89
- BMX (BMX non-receptor tyrosine kinase): biochemical pActivity 5.32
- BRAF (B-Raf proto-oncogene, serine/threonine kinase): biochemical pActivity 6.0
- CA1 (carbonic anhydrase 1): biochemical pActivity 7.53
- CA12 (carbonic anhydrase 12): biochemical pActivity 6.52
- CA13 (carbonic anhydrase 13): biochemical pActivity 5.33
- CA14 (carbonic anhydrase 14): biochemical pActivity 6.65
- CA15: biochemical pActivity 7.1
- CA2 (carbonic anhydrase 2): biochemical pActivity 8.39
- CA3 (carbonic anhydrase 3): biochemical pActivity 6.35
- CA4 (carbonic anhydrase 4): biochemical pActivity 6.35
- CA5A (carbonic anhydrase 5A): biochemical pActivity 5.26
- CA5B (carbonic anhydrase 5B): biochemical pActivity 4.83
- CA6 (carbonic anhydrase 6): biochemical pActivity 6.34
- CA7 (carbonic anhydrase 7): biochemical pActivity 7.0
- CA9 (carbonic anhydrase 9): biochemical pActivity 7.38
- CACNA1C (calcium voltage-gated channel subunit alpha1 C): cellular pActivity 5.33
- CACNA1D (calcium voltage-gated channel subunit alpha1 D): cellular pActivity 5.33
- CACNA1F (calcium voltage-gated channel subunit alpha1 F): cellular pActivity 5.33
- CACNA1S (calcium voltage-gated channel subunit alpha1 S): cellular pActivity 5.33
- CDC42BPB (CDC42 binding protein kinase beta): biochemical pActivity 6.04
- CDPK1: biochemical pActivity 6.1
- CLK1 (CDC like kinase 1): biochemical pActivity 5.68
- CLK4 (CDC like kinase 4): biochemical pActivity 5.15
- CSF1R (colony stimulating factor 1 receptor): biochemical pActivity 7.35; cellular pActivity 6.17
- CSF3R (colony stimulating factor 3 receptor): inhibitor
- CSK (C-terminal Src kinase): biochemical pActivity 5.62
- CYP3A4 (cytochrome P450 family 3 subfamily A member 4): biochemical pActivity 6.24
- DDR1 (discoidin domain receptor tyrosine kinase 1): inhibitor; biochemical pActivity 7.37; cellular pActivity 7.2
- DDR2 (discoidin domain receptor tyrosine kinase 2): inhibitor; biochemical pActivity 9.3; cellular pActivity 7.06
- EPHA1 (EPH receptor A1): biochemical pActivity 6.23
- EPHA2 (EPH receptor A2): biochemical pActivity 6.38
- EPHA3 (EPH receptor A3): biochemical pActivity 6.96
- EPHA4 (EPH receptor A4): biochemical pActivity 6.48
- EPHA5 (EPH receptor A5): biochemical pActivity 5.72
- EPHA6 (EPH receptor A6): biochemical pActivity 6.19
- EPHA8 (EPH receptor A8): biochemical pActivity 7.43
- EPHB1 (EPH receptor B1): biochemical pActivity 5.89
- EPHB2 (EPH receptor B2): biochemical pActivity 6.19
- EPHB3 (EPH receptor B3): biochemical pActivity 6.0
- EPHB4 (EPH receptor B4): biochemical pActivity 6.14
- EPHB6 (EPH receptor B6): biochemical pActivity 6.3
- FECH (ferrochelatase): biochemical pActivity 5.38
- FGFR1 (fibroblast growth factor receptor 1): biochemical pActivity 5.1
- FGFR2 (fibroblast growth factor receptor 2): biochemical pActivity 5.14
- FGR (FGR proto-oncogene, Src family tyrosine kinase): biochemical pActivity 6.5
- FLT3 (fms related receptor tyrosine kinase 3): biochemical pActivity 4.71
- FRK (fyn related Src family tyrosine kinase): biochemical pActivity 6.66
- FYN (FYN proto-oncogene, Src family tyrosine kinase): biochemical pActivity 5.8
- HCK (HCK proto-oncogene, Src family tyrosine kinase): biochemical pActivity 6.41; cellular pActivity 5.39
- ILK (integrin linked kinase): biochemical pActivity 7.7
- INSR (insulin receptor): biochemical pActivity 5.39
- JAK2 (Janus kinase 2): biochemical pActivity 5.07
- KCNH2 (potassium voltage-gated channel subfamily H member 2): biochemical pActivity 6.35; cellular pActivity 4.2
- KIT (KIT proto-oncogene, receptor tyrosine kinase): inhibitor; biochemical pActivity 7.08; cellular pActivity 6.73
- LCK (LCK proto-oncogene, Src family tyrosine kinase): biochemical pActivity 7.15; cellular pActivity 6.06
- LDLR (low density lipoprotein receptor): biochemical pActivity 5.01
- LYN (LYN proto-oncogene, Src family tyrosine kinase): biochemical pActivity 5.89
- MAP2K5 (mitogen-activated protein kinase kinase 5): biochemical pActivity 6.72
- MAP3K20 (mitogen-activated protein kinase kinase kinase 20): biochemical pActivity 6.97
- MAP4K1 (mitogen-activated protein kinase kinase kinase kinase 1): biochemical pActivity 6.05
- MAPK10 (mitogen-activated protein kinase 10): biochemical pActivity 5.7
- MAPK11 (mitogen-activated protein kinase 11): biochemical pActivity 6.44
- MAPK14 (mitogen-activated protein kinase 14): biochemical pActivity 6.34; cellular pActivity 5.34
- MAPK8 (mitogen-activated protein kinase 8): biochemical pActivity 6.35
- MAPK9 (mitogen-activated protein kinase 9): biochemical pActivity 5.24
- MET (MET proto-oncogene, receptor tyrosine kinase): biochemical pActivity 5.15
- MST1R (macrophage stimulating 1 receptor): biochemical pActivity 5.05
- NQO2 (N-ribosyldihydronicotinamide:quinone dehydrogenase 2): biochemical pActivity 6.42; cellular pActivity 5.75
- NTRK2 (neurotrophic receptor tyrosine kinase 2): biochemical pActivity 6.31
- NTRK3 (neurotrophic receptor tyrosine kinase 3): biochemical pActivity 6.22
- NTSR1 (neurotensin receptor 1): biochemical pActivity 4.96
- OPRK1 (opioid receptor kappa 1): biochemical pActivity 5.37
- PCSK9 (proprotein convertase subtilisin/kexin type 9): biochemical pActivity 5.01
- PDE4D (phosphodiesterase 4D): biochemical pActivity 4.85
- PDGFRA (platelet derived growth factor receptor alpha): biochemical pActivity 6.94; cellular pActivity 7.15
- PDGFRB (platelet derived growth factor receptor beta): biochemical pActivity 7.41; cellular pActivity 7.15
- PHKG2 (phosphorylase kinase catalytic subunit gamma 2): biochemical pActivity 6.48
- PIP4K2C (phosphatidylinositol-5-phosphate 4-kinase type 2 gamma): biochemical pActivity 5.06
- RAF1 (Raf-1 proto-oncogene, serine/threonine kinase): biochemical pActivity 5.68
- RET (ret proto-oncogene): biochemical pActivity 6.01
- RIPK3 (receptor interacting serine/threonine kinase 3): biochemical pActivity 5.89
- SLC22A3 (solute carrier family 22 member 3): cellular pActivity 6.3
- SLC29A1 (solute carrier family 29 member 1 (Augustine blood group)): biochemical pActivity 5.58
- SRC (SRC proto-oncogene, non-receptor tyrosine kinase): biochemical pActivity 5.72; cellular pActivity 6.33
- STK10 (serine/threonine kinase 10): biochemical pActivity 5.17
- TACR1 (tachykinin receptor 1): biochemical pActivity 5.17
- TAOK1 (TAO kinase 1): biochemical pActivity 5.33
- TAOK3 (TAO kinase 3): biochemical pActivity 5.77
- TEK (TEK receptor tyrosine kinase): biochemical pActivity 6.0
- TIE1 (tyrosine kinase with immunoglobulin like and EGF like domains 1): biochemical pActivity 6.0
- TNNI3K (TNNI3 interacting kinase): biochemical pActivity 6.44
- TYK2 (tyrosine kinase 2): biochemical pActivity 5.03
- YES1 (YES proto-oncogene 1, Src family tyrosine kinase): biochemical pActivity 5.96
- ZAP70 (zeta chain of T cell receptor associated protein kinase 70): biochemical pActivity 5.08

Compound: NILOTINIB
